Transcription factor: Smc5 (structural maintenance of chromosomes 5)
Species: Mus musculus
Database: TransmiR v3, ChIP-seq

Level 1: binding at a predicted promoter (1):
- mmu-mir-12185

Level 2: binding at a promoter supported by high-throughput data (1):
mmu-mir-33
